Organism: Homo sapiens
Source: ChEA3 tissue library, adipose
Content: genes co-expressed with the factor in samples of this tissue

Co-expressed genes (300):
GAK, MIB2, TMEM259, CLCN7, ZDHHC8, INPP5E, RHOT2, LZTS2, TSC2, HDAC10, MTA1, C1orf159, MAPK8IP3, ABHD17A, CROCC, INPPL1, LZTR1, IDUA, PIGQ, ATG4B, INF2, PIDD1, INTS11, ZNF865, LRCH4,
MED25, COL18A1, NELFA, CACTIN, INTS1, PACS2, EXD3, STRN4, BTBD2, SCRIB, E4F1, TYK2, SF3A2, FHIP2B, ABCA2, LMF2, LTBP3, CAPN10, TELO2, CTBP1, ARRDC1, NPEPL1, TNK2, ULK1, RANBP3,
NPDC1, SLC75A1, CHERP, SSBP4, UCKL1, MAP3K10, KIFC2, SLC38A10, RAB11B, NDOR1, SCNN1D, RABL6, DMWD, BAHCC1, TUBGCP6, EME2, LAMB2, MLLT1, ZC3H3, SIN3B, TRMT2A, PHRF1, CSNK1G2, ARSA, PPP2R3B,
TCF25, RFNG, CPSF1, UPF1, DMPK, WIZ, TAOK2, LRFN4, NISCH, DNM2, WRAP73, PNKP, CRTC1, SLC12A4, POLRMT, GSDMD, MXD4, WFS1, SNAPC4, SNRNP70, RAB11FIP3, PFKL, ZMIZ2, FZR1, OSBPL5,
REXO1, DGCR2, GNA11, ALDH16A1, AKAP17A, TSPAN4, PIEZO1, ARHGEF17, ARHGEF1, SPSB3, MED15, PIP5K1C, SCAF1, AXIN1, CIC, ERF, FBRS, FLII, PRR12, MZF1, ARHGAP33, MED22, CEP170B, SIX5, PPP1R12C,
LRP5, MAP3K11, CPTP, TSC22D4, SCAMP4, LEMD2, CORO1B, GTPBP3, ANKS3, CDC42EP1, TMEM175, ZNF358, NCKAP5L, ASPSCR1, NELFB, TEPSIN, HGS, TBKBP1, RBM42, RUSC1, BRF1, UBXN6, ZNF598, DVL1, ATP13A2,
DCAF15, LRP3, MAFK, HMG20B, ZFTRAF1, SGSH, RTEL1-TNFRSF6B, ATP13A1, XRCC3, PLXND1, TMEM184B, ZNF213, AP5Z1, ACAP3, GAS2L1, ARHGDIA, NR1H2, BAG6, H1-10, CEP131, APBA3, STK11, LAMA5, AGAP3, FBRSL1,
FAM234A, CUEDC1, SH3GLB2, RP4-583P15.15, TOLLIP, GLI4, SETD1A, TCF3, PKD1P6, PKD1, NAGLU, PARP10, TBC1D17, RP11-274B21.3, DUS1L, MAP3K6, GIGYF1, RP11-5A19.5, EPN1, NOXA1, CRIP2, SH2B1, RECQL5, PNPLA2, BICRA,
ZBTB7A, DPP7, LENG8, CHTF18, STARD3, CYGB, SMPD4, EHD2, MED24, LMF1, OBSL1, RFX1, MUS81, ZNF512B, CPLX1, UNC93B1, GET4, IGSF8, PPP1R37, RNH1, FCSK, ANO8, TAB1, IRF2BP1, DPH1,
PPP1R26, LRSAM1, PTPN23, AP2A2, ZNF768, GPAA1, ABCA7, FAAP100, GRK2, SORBS3, ZGPAT, GTPBP6, RAI1, UBE2J2, CORO7, ENGASE, EHMT2, CCDC154, MINK1, TAF1C, TP53I13, PRR14, FAAP20, DGKZ, LRP10,
SGSM3, IKBKG, KIFC3, PALM, LIME1, ATXN2L, CABIN1, IGHMBP2, ACTN4, ATN1, MOGS, COQ8B, HSD17B1, SGTA, CTB-50L17.10, ZC3H7B, RBCK1, ZNF579, CYBC1, IFFO1, RELA, ARHGEF18, PTBP1, FRS3, ZBTB17,
HDAC5, AKAP8L, ARFRP1, SOD3, BCAM, FBXL6, CDK10, TNRC18, PTOV1, GAA, TRABD, LTBP4, FBXL8, PELP1, KIAA2013, FBXW5, SYDE1, SIGIRR, RNPEPL1, ARFGAP1, WASH2P, GPS1, RBM10, MGRN1, UBALD1

Transcription factor: FLYWCH1 (FLYWCH-type zinc finger 1)
